MP_ABNORMAL_CD11B_HIGH_DENDRITIC_CELL_NUMBER
Mus musculus, MSigDB 2026.2.Mm, Mammalian Phenotype Ontology

anomaly in the number of dendritic cells expressing high levels of CD11b which usually depend on Irf4 for their development

Exact source: MP:0013647

Members (14):
Trappc9, Stard7, Nub1, Pclaf, Tmprss6, Bach2, Ccr2, Duoxa2, Ccr7, Lgr5, Stk4, Flt3l, Itgam, Il36g
